# vesicoureteral

Organism: Homo sapiens
Source: Harmonizome dataset GeneRIF Biological Term Annotations
Set type: biological term
Association: gene-biological term associations from literature-supported statements describing functions of genes
Measurement: association by literature curation

Genes (21):
ACE, CALCA, CCL5, CXCL8, GNB3, IFNG, IFNGR1, IL18, IL19, IL20, IL4R, IL6, MMP9, RET, ROBO2, TGFB1, TIMP1, TNXB, UPK1B, UPK3A, VEGFA
